Set: REACTOME_REGULATION_OF_HOMOTYPIC_CELL_CELL_ADHESION
Species: Mus musculus
Database: MSigDB 2026.2.Mm, Reactome pathways
Description: Regulation of Homotypic Cell-Cell Adhesion
Exact source: R-MMU-9759476

Members (178):
Acta1, Acta2, Actb, Actc1, Actg1, Actg2, Adam19, Adam33, Adrm1, Amot, Angptl4, Arhgap32, Banp, Canx, Cbll1, Cdh11, Csnk2a1, Csnk2a2, Csnk2b, Ctbp1, Ctbp2, Ctnna1, Ctnnb1, Ctnnd1, Ctsb,
Ctsl, Ctss, Dad1, Ddost, Dnm2, Dnttip1, Eed, Eps15, Ezh2, Furin, Fyn, Ganab, H2ab1, H2ab2, H2ab3, H2ac1, H2ac10, H2ac11, H2ac12, H2ac13, H2ac15, H2ac18, H2ac19, H2ac20, H2ac22,
H2ac23, H2ac24, H2ac4, H2ac6, H2ac7, H2ac8, H2aj, H2ax, H2az2, H2bc1, H2bc11, H2bc12, H2bc13, H2bc15, H2bc18, H2bc21, H2bc22, H2bc23, H2bc24, H2bc26, H2bc27, H2bc3, H2bc4, H2bc6, H2bc7,
H2bc8, H2bc9, H3c1, H3c10, H3c11, H3c13, H3c14, H3c15, H3c2, H3c3, H3c4, H3c6, H3c7, H3c8, H3f3a, H3f3b, H4c1, H4c11, H4c12, H4c14, H4c16, H4c17, H4c18, H4c2, H4c3,
H4c4, H4c6, H4c8, H4c9, Hdac1, Hoxc8, Ilf3, Jup, Kdm1a, Kmt5a, Mdm2, Mogs, Mtbp, Ost4, Ostc, Pcsk6, Pcsk7, Pip5k1c, Pomt1, Pomt2, Prkcsh, Psma1, Psma2, Psma3, Psma4,
Psma5, Psma6, Psma7, Psmb1, Psmb2, Psmb3, Psmb4, Psmb5, Psmb6, Psmb7, Psmc1, Psmc2, Psmc3, Psmc4, Psmc5, Psmc6, Psmd1, Psmd11, Psmd12, Psmd13, Psmd14, Psmd2, Psmd3, Psmd6, Psmd7,
Psmd8, Rack1, Rbbp4, Rbbp7, Rpn1, Rpn2, Rps27a, Sec11a, Sec11c, Smarca4, Sp1, Spcs1, Spcs2, Spcs3, Src, Stt3a, Suz12, Tle1, Tmem258, Twist1, Uba52, Uba52rt, Ubb, Ubc, Vcl,
Zeb1, Zeb2, Zmym2
